USP17L26 (Homo sapiens): relations recorded in curated interaction databases

USP17L26 interacts with ADAMTS1 (IntAct) [PMID 19615732]; BTF3 (IntAct) [PMID 19615732]; LGMN (IntAct) [PMID 19615732]; NACA4P (IntAct) [PMID 19615732]; UCHL1 (BioGRID) [PMID 32120844]; USP17L2 (IntAct) [PMID 19615732]; USP17L7 (IntAct) [PMID 19615732].